# ribosomal small subunit export from nucleus

Organism: Dictyostelium discoideum
Source: Gene Ontology annotations
Aspect: biological process
Evidence codes: IBA biological aspect of ancestor; IEA electronic annotation

The directed movement of a ribosomal small subunit from the nucleus into the cytoplasm.

Genes annotated directly (1):
- DDB_G0279039 (hypothetical protein): involved in, IEA; IBA

Genes annotated directly: involved in, IBA (6):
ltv1, DDB_G0269722, xpo1, DDB_G0276255, ranB, ranA

Identifier: GO:0000056
Synonyms: ribosomal small subunit export from cell nucleus; ribosomal small subunit export out of nucleus; ribosomal small subunit transport from nucleus to cytoplasm; ribosomal small subunit-nucleus export
Parent terms: is a ribosomal subunit export from nucleus
